Organism: Homo sapiens
Source: ChEA3 tissue library, lung
Content: genes co-expressed with the factor in samples of this tissue

Co-expressed genes (300):
NEDD8-MDP1, NICN1, RHBG, RP4-796I17.5, MTND2P24, DNAAF10, SLC3A1, POLR3K, UROS, TBC1D20, MTHFR, GALNT9, APEX2, UPB1, WDR59, STKLD1, RP11-1109M24.13, BIVM, APELA, NAP1L6P, SERBP1P1, SLC37A3, ZNF101, BRCA1, CEP135,
RP11-58E21.1, NUDT6, PSMB7, POLR2M, NPAP1P2, LAMC3, ZNF587B, EFCAB5, L3MBTL4, CRIPTO, MTCO1P53, RP11-820K3.3, GEMIN6, ZBP1, ZNF575, CCNP, MGC2752, DGCR8, RADIL, NUFIP1, DCLRE1C, TMEM116, RAD1, AC113404.1, PTCD2,
HES2, COQ4, SYT17, RUSC1, C19orf25, MED31, STEEP1, SLC25A41, CLDN19, OR10V3P, RP11-791G16.2, LPAR3, HEATR4, RP11-542C16.2, PDHX, RP11-1109M24.14, ZNF577, FHIP2A, KCNAB3, XRN2, PRKXP1, PALM, DHFR2, UNGP1, RP11-428G5.7,
ADGRF2P, OLA1P2, CNGA1, SVOP, WDR73, RP11-451G4.2, FANCE, BICRA, HGSNAT, CDPF1, DOCK8-AS1, PCDH11Y, PNISR, CTD-2192J16.17, PRKN, CTD-2528L19.3, RBFOX3, GSDMA, FBXO46, BHMT2, MSRB2, PPARA, SH3GL1, ZBTB8B, DTWD1,
CASQ1, RAD52, LMX1B, KCNT1, PHF12, SLC38A6, C19orf47, MAGEA10, AUNIP, AARD, NLRP8, RP11-480O10.2, ZNF280B, SLC9A4, CCDC28A-AS1, MIR1915HG, AC129778.2, MALSU1, ZNF232, NME6, SLC19A4P, NMNAT1, DHODH, ASCC3, RP11-820K3.2,
CYP8B1, TUBB4A, LRTM2, CRYGS, ZC2HC1C, BCDIN3D, SPATA17, HSPD1P6, PEX16, RP4-575N6.2, RP11-428P16.2, RP4-791C19.1, MRPS23, MLANA, PLA2G2C, GOLGA6L17P, DNAH17, CNPY4, AC136352.2, HRK, OR7E55P, TIMM50, SPC25, SLC35G5, OR7E39P,
ATAD5, RPL21P135, CTD-2547E10.3, HYKK, RBM3, SPMIP5, MRPL48, RP11-209M4.1, ZNF2, KLB, ANKS4B, RP11-111M22.2, FOXO1B, RPS24P8, RP11-566K19.11, DBF4B, EIF1AD, MOGAT3, CCT5P1, RP11-809N15.3, DDX50P1, PRR3, ZNF570, UBTFL9, WDR7,
GATA4, OR7E43P, KCTD19, EXPH5, RP11-532L16.1, CFAP418, TRNP1, TMC7, FAIM, PUS1, RRN3P3, QTRT1, FAM120A2P, RP11-416L21.1, NUMBL, GARIN2, LLNLF-187D8.1, RP5-1068B5.1, METTL16, MAPDA, TBX19, ZYG11A, RHOXF2B, OTP, RP11-462H3.2,
WDR62, RPS24P6, CEP43, CFAP299, PCDH11X, FGF12, SLC7A13, NFATC4, EXO5, SEC63P2, KCTD9P4, AMER3, PFKFB1, GPLD1, DDX52, BRI3BP, TRIM41, NDUFS6, SLC9B1, SCN3B, RP11-758N13.3, KREMEN1, KIF5A, RP1-217P22.2, CEP78,
KLHL8, HFE, CLDN22, COMMD4, ZNF566, FAM234B, NOX4, MSH5, PLD5, CACNA1A, KIAA1614, RP11-20I23.3, FAM110B, STX8, RAD51C, CDKL5, CCNB3P1, RP3-393P12.1, SPMIP8, CNKSR2, PGBD1, ATP5MF, PRKRA, SLC30A4, B3GALT5,
SKIDA1, PLEKHH1, PPM1N, PPRC1, EPHA10, SLITRK1, RP11-710M11.1, RP11-244F12.1, TMEM145, ZNF268, PCNX2, KIAA1755, CH507-396I9.7, SDE2, APTX, CHEK1, ACTR3B, ANAPC7, ATP6V0A2, ARHGEF39, ZNF850, CDC20B, PSME3, CTD-2179L22.1, SNX29P2,
MORN1, RPSAP36, SNUPN, IMMP2L, BTG4, POLR1C, LILRA2, TRIM72, RNFT2, EFCAB11, RP11-21G15.1, TOX4, MYO18A, NR6A1, SLC36A2, CT55, PRMT8, NRDE2, IFT22, FAM124A, NOCT, CDH7, FAM161A, NFATC2IP, TTC39C

Transcription factor: VAX1 (ventral anterior homeobox 1)
